GO term: volume-sensitive anion channel activity
Species: Xenopus laevis
Database: Gene Ontology annotations
Description: Enables the transmembrane transfer of a monoatomic anion by a volume-sensitive channel. A volume-sensitive channel is a channel that responds to changes in the volume of a cell.
Identifier: GO:0005225
Parent terms: is a monoatomic anion channel activity
Child terms with annotated genes: volume-sensitive chloride channel activity (4)
Aspect: molecular function
Evidence codes: ISS sequence or structural similarity

Genes annotated directly (1):
- lrrc8e.L (leucine rich repeat containing 8 VRAC subunit E L homeolog): contributes to, ISS

Further genes annotated to more specific terms (4):
ttyh1.L, ttyh1.S, ttyh2.S, ttyh3.S
